Organism: Drosophila melanogaster
Source: Alliance of Genome Resources disease annotations
Evidence codes: IEA electronic annotation

Associated genes (4):
- Rdl (Resistant to dieldrin): implicated via orthology, IEA based on GABRD (Hsa)
- VGAT (Vesicular GABA Transporter): implicated via orthology, IEA based on SLC32A1 (Hsa)
- para (paralytic): implicated, CEA (para<GEFS+>) PMID:23055484; CEA (para<GEFS+>) PMID:26361221 | implicated via orthology, IEA based on SCN1A (Hsa), Scn1a (Mmu)
- CG8916 (uncharacterized protein): implicated via orthology, IEA based on Gabrg2 (Mmu)

Further genes annotated to more specific terms (2):
- Ih (I[[h]] channel)
- Syx1A (Syntaxin 1A)

Disease: generalized epilepsy with febrile seizures plus
An generalized epilepsy that is characterized by febrile seizures often with accessory afebrile generalized tonic-clonic seizures with childhood onset.
Identifier: DOID:0060170
Synonyms: GEFS+
Parent terms: is a Febrile Seizures; is a Idiopathic Generalized Epilepsy
Child terms with annotated genes: generalized epilepsy with febrile seizures plus 2 (1); generalized epilepsy with febrile seizures plus 10 (1); generalized epilepsy with febrile seizures plus 9 (1)
